Organism: Caenorhabditis elegans
Source: Gene Ontology annotations
Aspect: biological process
Evidence codes: IDA direct assay

Genes annotated directly (1):
- rab-7 (Ras-related protein Rab-7a): involved in, IDA PMID:38538795

Further genes annotated to more specific terms (1):
- apd-3 (AP-3 complex subunit delta;AP-3 complex subunit delta domain-containing protein)

GO term: protein localization to lysosome
A process in which a protein is transported to, or maintained in, a location within a lysosome.
Identifier: GO:0061462
Parent terms: is a protein localization to vacuole
Child terms with annotated genes: neurotransmitter receptor transport, postsynaptic endosome to lysosome (1)
